bisphosphoglycerate mutase activity
Mus musculus, Gene Ontology annotations

Catalysis of the reaction: 3-phospho-D-glyceroyl phosphate = 2,3-bisphospho-D-glycerate.

Identifier: GO:0004082
Parent terms: is a intramolecular phosphotransferase activity
Aspect: molecular function
Evidence codes: IBA biological aspect of ancestor; IEA electronic annotation; IMP mutant phenotype; ISO sequence orthology; ISS sequence or structural similarity

Genes annotated directly (3):
- Pgam2 (phosphoglycerate mutase 2): enables, IEA; ISS
- Pgam1 (phosphoglycerate mutase 1): enables, IEA; ISS; ISO
- Bpgm (2,3-bisphosphoglycerate mutase): enables, IMP (part of glycolytic process) PMID:32966787; IEA; IBA
